# 4-PHENYLBUTYRIC ACID

Organism: Homo sapiens
Source: DGIdb

Targets (20):
- ASS1 (argininosuccinate synthase 1): FDA, PharmGKB
- BCL2 (BCL2 apoptosis regulator): NCI
- CDKN1A (cyclin dependent kinase inhibitor 1A): NCI
- CPS1 (carbamoyl-phosphate synthase 1): FDA, PharmGKB
- HDAC1 (histone deacetylase 1): inhibitor; DTC, TALC, TTD
- HDAC10 (histone deacetylase 10): DTC
- HDAC11 (histone deacetylase 11): DTC
- HDAC2 (histone deacetylase 2): inhibitor; DTC, TALC
- HDAC3 (histone deacetylase 3): inhibitor; DTC, TALC
- HDAC4 (histone deacetylase 4): inhibitor; DTC, TALC
- HDAC5 (histone deacetylase 5): inhibitor; DTC, TALC
- HDAC6 (histone deacetylase 6): DTC
- HDAC7 (histone deacetylase 7): inhibitor; DTC, TALC
- HDAC8 (histone deacetylase 8): inhibitor; DTC, TALC
- HDAC9 (histone deacetylase 9): inhibitor; DTC, TALC, TTD
- OTC (ornithine transcarbamylase): FDA, PharmGKB
- PRKCA (protein kinase C alpha): TTD
- SMN1 (survival of motor neuron 1, telomeric): NCI
- XK (X-linked Kx blood group antigen, Kell and VPS13A binding protein): TTD
- XRCC5 (X-ray repair cross complementing 5): NCI
